Relations of Homo sapiens SLC22A25 in curated interaction databases, through Pathway Commons

SLC22A25 interacts with ECT2 (BioGRID) [PMID 31586073].